Organism: Homo sapiens
Source: Probes & Drugs

Targets (14):
- RORC (RAR related orphan receptor C): biochemical pActivity 4.9
- LMNA (lamin A/C): biochemical pActivity 4.9
- TGR: biochemical pActivity 4.2
- MAPK1 (mitogen-activated protein kinase 1): biochemical pActivity 4.4
- ALDH1A1 (aldehyde dehydrogenase 1 family member A1): biochemical pActivity 4.55
- KMT2A (lysine methyltransferase 2A): biochemical pActivity 4.55
- GPR68 (G protein-coupled receptor 68): biochemical pActivity 6.01
- MEN1 (menin 1): biochemical pActivity 4.55
- ADAMTS5 (ADAM metallopeptidase with thrombospondin type 1 motif 5): biochemical pActivity 5.02
- SKA: biochemical pActivity 6.61
- HPGD (15-hydroxyprostaglandin dehydrogenase): biochemical pActivity 4.7
- FBXO3 (F-box protein 3): biochemical pActivity 4.8
- PTPN11 (protein tyrosine phosphatase non-receptor type 11): biochemical pActivity 4.65
- FFP: biochemical pActivity 5.05

Compound: ADAMTS-5-IN-2
